vacuolar membrane
Homo sapiens, miEAA, miRPathDB GO Cellular component mature

microRNAs (5):
hsa-miR-30a-5p hsa-miR-155-5p hsa-miR-152-3p hsa-miR-1-3p hsa-miR-16-5p
